GO term: deoxyribonuclease I activity
Species: Rattus norvegicus
Database: Gene Ontology annotations
Description: Catalysis of the endonucleolytic cleavage of DNA to 5'-phosphodinucleotide and 5'-phosphooligonucleotide end products.
Identifier: GO:0004530
Parent terms: is a DNA endonuclease activity, producing 5'-phosphomonoesters
Aspect: molecular function
Evidence codes: IBA biological aspect of ancestor; IDA direct assay; IEA electronic annotation; ISO sequence orthology; ISS sequence or structural similarity

Genes annotated directly (4):
- Dnase1 (deoxyribonuclease 1): enables, IDA PMID:12005024; IEA; ISS; IBA; 1 more
- Dnase1l1 (deoxyribonuclease 1-like 1): enables, IBA
- Dnase1l2 (deoxyribonuclease 1 like 2): enables, IBA
- Dnase1l3 (deoxyribonuclease 1L3): enables, IBA
